Transcription factor: NKX6-3 (NK6 homeobox 3)
Species: Homo sapiens
Database: ChEA3 tissue library, urinary
Content: genes co-expressed with the factor in samples of this tissue

Co-expressed genes (300):
PNMA5 OXTR NXF2B LY6K GAGE2A MOK USP7 AC016708.2 AXL UNC93B5 NEK2P4 AC012512.1 RNASEH1P2 FAM167A GAGE12J BRF2 MKX RPL10P15 SLC25A24P2 RP11-543P15.1 INSYN2B MED15P8 CLEC2L RNF182 UNC93B2
DAQB-143M3.10 FOSL1 RP11-433A19.2 RBM24 AC008268.2 RP11-125O5.2 NF1P8 GPAT2 NXF2 MAGEA1 SF3B4 ESX1 RSU1P1 RWDD4P2 FGF5 PLPBP MCUR1 CTAG2 GNRHR2P1 ARHGEF2 RP5-961K14.1 WNT5B ERLIN2 COTL1 HSPA8P1
COMMD1 RP11-159J3.1 DTNBP1 CAP2 SAP25 MARCHF4 HMSD UAP1 CKAP2L SAGE1 FMN2 IGFBPL1 TMPRSS15 HDGF LMNA SNRPEP6 TUBB6 PHF19 SMG5 PRUNE1P1 IQGAP3 HMGA1P1 RP4-613B23.5 RPSAP53 TPM3
TUBB8B TYMS RFLNA FAM178B SLCO1B7 SNRPGP2 TP53TG3E ODAD2P1 MTCO1P42 FHP1 C2orf69P3 VENTXP5 MAGEA5P RP11-388K12.3 RUMY3 C5orf58 MAGEA6 GRAMD4P8 CYP4F27P ANKRD33B VIM MAGEA10 PARP4P1 CT45A5 MED15P4
AFAP1 SUMO1P3 CENPIP1 TDRD9 RP11-702C7.1 MYOD1 RP11-512M8.5 KIRREL3 RPL39P5 THBS2 ATP5F1AP2 ACTN4 RANBP9 NBPF6 CLEC16A BTN1A1 AC138035.3 LLFOS-48D6.2 FZD2 NUP153 FBLN2 RP11-831H9.11 UBQLN4 PRDM8 SLCO1B3
HSPA8 RP11-466G12.2 AC073610.5 RP11-453D16.2 AC243734.1 TEAD4 IL37 MAGEA3 PTPN20CP MAP3K14 SAP130 AC254952.1 CT45A10 RP11-321N4.5 RAB3B AC090498.1 UBE2SP1 DAW1 AC006011.4 RNASEH1P1 KIF13A RP11-281P11.1 SLC10A4 DEK ZFP57
EIF4A1P4 GS1-542M4.3 AC018738.2 SRGAP2D RP11-589F5.4 RPL36AP45 MBOAT1 TMEM186 CT45A1 CARHSP1 ATP5MC1P4 OR4F2P RP11-474G23.1 RP11-315O8.1 NBPF4 EPHA2 CH17-262O2.1 CYP4F34P EHD1 MSLNL UBAP2L ERCC2 R3HDM1 AC009237.17 AC009238.7
RP11-364B14.3 TDRKH ZC3H7A NOL7 LMNB2 SNX18P7 PHETA2 CRTC2 RP11-109L13.1 DAMA-236L13.20 EPG5 HJURP SYDE1 SLC44A3-AS1 SMPD4 CIT STX1B E2F3 RP11-680G24.4 SHC1 COL6A1 RP11-34P1.2 CDKN2A FSD1 IPO5
RP11-294L11.1 LRIG1 GAGE1 KATNBL1P3 SNRNP200 DENND4B TUBA1C CTB-60B18.15 SMG9 FOXM1 CDKAL1 PDE4DIP KIF24 RP11-536C10.13 B4GALNT1 GPR3 RP11-302M6.4 RP11-549A6.1 HLA-W ABC13-47488600E17.1 CAVIN1 CKS1B GRM2 RP11-528A10.1 ACTB
HMGN2P39 AK5 AC243687.1 USP14 AC114776.1 ACTBP1 SV2A CDCA8 PLEC GRIK4 LRRC71 MAP4K4 AL021546.6 GLI2 HMGN2P4 AC002398.9 HPSE SNX18P8 CAND2 KLF16 SDHDP1 MYO3A KIAA1549L RP11-277I20.3 KCNQ5
POLRMTP1 POLR3C MRPL9 PMM2 RP11-565P22.6 TGM2 DPP9 TXNDC11 EIF4EP2 RP11-134E15.2 H2BC19P RAB35 AC073135.2 TMX2-CTNND1 ZDHHC19 CTD-2207O23.10 NFIC CCDC85B EBLN1 RP11-1378G18.1 NT5DC4 GRIN2D NUBP1 NCOR2 RP11-248C1.4
LRRC8D RUSC1 NDC80 MEF2D PRDM13 HMGB2 CTB-63M22.1 IL13RA2 RP11-475I24.1 CDKN2C RP11-599J14.2 PRR11 COTL1P2 METTL22 NUP62 HNRNPF SF3A1 SEH1L ELF4 ZNF804A TULP3 SNX18P5 GPR39 HPCAL1 ARHGAP11A
